RP11-244O19.1
Homo sapiens, miEAA, NPInter precursor

microRNAs (2):
- hsa-mir-150
- hsa-mir-210
